Gene list: PRP2
Species: Saccharomyces cerevisiae
Database: YeastEnrichr library PPI Hubs BioGRID 2018
Set type: interaction partners of the named gene

Genes (62):
- BRR2 (ATP-dependent RNA helicase BRR2)
- BUD13 (Bud13p)
- BUD31 (U2 snRNP complex subunit BUD31)
- CBC2 (nuclear cap-binding protein subunit CBC2)
- CCR4 (CCR4-NOT core exoribonuclease subunit CCR4)
- CDC40 (Cdc40p)
- CEF1 (Cef1p)
- CLF1 (Clf1p)
- COG6 (Golgi transport complex subunit COG6)
- CUS1 (U2 snRNP complex subunit CUS1)
- CWC15 (U2-type spliceosomal complex subunit CWC15)
- CWC2 (active spliceosome conformation promoter CWC2)
- CWC21 (U2-type spliceosomal complex subunit CWC21)
- CWC22 (U2-type spliceosomal complex subunit CWC22)
- CWC24 (U2-type spliceosomal complex subunit CWC24)
- CWC27 (putative peptidylprolyl isomerase CWC27)
- DHH1 (DExD/H-box ATP-dependent RNA helicase DHH1)
- ECM2 (Pre-mRNA-splicing factor ECM2)
- ESS1 (peptidylprolyl isomerase ESS1)
- HMT1 (protein-arginine omega-N methyltransferase HMT1)
- HSH155 (U2 snRNP complex subunit HSH155)
- HSH49 (U2 snRNP complex subunit HSH49)
- HSP82 (Hsp90 family chaperone HSP82)
- IST3 (U2 snRNP complex subunit IST3)
- ISW1 (chromatin-remodeling ATPase ISW1)
- ISY1 (Isy1p)
- LEA1 (U2 snRNP complex subunit LEA1)
- LSM6 (U4/U6-U5 snRNP complex subunit LSM6)
- MSL1 (U2 snRNP complex subunit MSL1)
- NTC20 (Ntc20p)
- PML1 (Pml1p)
- PRP11 (spliceosome assembly protein PRP11)
- PRP19 (E3 ubiquitin-protein ligase PRP19)
- PRP2 (DEAH-box RNA-dependent ATPase PRP2)
- PRP21 (Prp21p)
- PRP3 (U4/U6-U5 snRNP complex subunit PRP3)
- PRP31 (U4/U6-U5 snRNP complex subunit PRP31)
- PRP4 (U4/U6-U5 snRNP complex subunit PRP4)
- PRP40 (snoRNA-splicing protein PRP40)
- PRP45 (mRNA splicing protein PRP45)
- PRP46 (mRNA splicing protein PRP46)
- PRP6 (U4/U6-U5 snRNP complex subunit PRP6)
- PRP8 (U4/U6-U5 snRNP complex subunit PRP8)
- PRP9 (SF3a splicing factor complex subunit PRP9)
- RDS3 (U2 snRNP complex subunit RDS3)
- RRP12 (mRNA-binding protein RRP12)
- RSE1 (U2 snRNP complex subunit RSE1)
- RSP5 (NEDD4 family E3 ubiquitin-protein ligase)
- SME1 (mRNA splicing protein SME1)
- SMX3 (mRNA splicing protein SMX3)
- SNT309 (Snt309p)
- SNU114 (U5 snRNP GTPase SNU114)
- SPP2 (spliceosome ATPase-activating subunit SPP2)
- STO1 (Sto1p)
- SYF1 (mRNA splicing protein SYF1)
- SYF2 (Syf2p)
- TAF4 (Taf4p)
- URN1 (Urn1p)
- VAM6 (Vam6p)
- WWM1 (Wwm1p)
- YSF3 (U2 snRNP complex subunit YSF3)
- ZC3H12A
